Organism: Homo sapiens
Source: Gene Ontology annotations
Aspect: molecular function
Evidence codes: TAS traceable author statement

Genes annotated directly (5):
- NKTR (natural killer cell triggering receptor): enables, TAS PMID:8421688
- PPID (peptidylprolyl isomerase D): enables, TAS PMID:7744028; TAS PMID:8812478
- PPIE (peptidylprolyl isomerase E): enables, TAS PMID:9747881
- PPIG (peptidylprolyl isomerase G): enables, TAS PMID:9153302
- PPIH (peptidylprolyl isomerase H): enables, TAS PMID:9570313

GO term: cyclosporin A binding
Binding to cyclosporin A, a cyclic undecapeptide that contains several N-methylated and unusual amino acids.
Identifier: GO:0016018
Parent terms: is a binding
